Organism: Drosophila melanogaster
Source: Gene Ontology annotations
Aspect: molecular function
Evidence codes: IDA direct assay

Shown not to apply (1):
- Pcif1 (Phosphorylated CTD-interacting factor 1): enables, IDA PMID:32814042

GO term: mRNA (2'-O-methyladenosine-N6-)-methyltransferase activity
Catalysis of the reaction: S-adenosyl-L-methionine + m(7)G(5')pppAm = S-adenosyl-L-homocysteine + m(7)G(5')pppm(6)Am.
Identifier: GO:0016422
Parent terms: is a mRNA methyltransferase activity
